CMTM4
Homo sapiens, miEAA, NPInter mature

microRNAs (57):
- hsa-miR-103a-2-5p
- hsa-miR-1197
- hsa-miR-125a-3p
- hsa-miR-125b-5p
- hsa-miR-1283
- hsa-miR-1298-5p
- hsa-miR-1323
- hsa-miR-15b-5p
- hsa-miR-16-2-3p
- hsa-miR-183-3p
- hsa-miR-187-3p
- hsa-miR-195-3p
- hsa-miR-204-3p
- hsa-miR-205-5p
- hsa-miR-211-3p
- hsa-miR-2114-3p
- hsa-miR-214-5p
- hsa-miR-217-5p
- hsa-miR-221-3p
- hsa-miR-222-3p
- hsa-miR-224-3p
- hsa-miR-23b-3p
- hsa-miR-3065-3p
- hsa-miR-3121-3p
- hsa-miR-3146
- hsa-miR-330-3p
- hsa-miR-331-3p
- hsa-miR-338-3p
- hsa-miR-369-3p
- hsa-miR-370-3p
- hsa-miR-373-3p
- hsa-miR-376c-3p
- hsa-miR-381-3p
- hsa-miR-431-5p
- hsa-miR-4311
- hsa-miR-4319
- hsa-miR-4458
- hsa-miR-452-3p
- hsa-miR-4676-3p
- hsa-miR-4770
- hsa-miR-494-3p
- hsa-miR-495-3p
- hsa-miR-497-3p
- hsa-miR-503-3p
- hsa-miR-548o-3p
- hsa-miR-548s
- hsa-miR-548v
- hsa-miR-5688
- hsa-miR-570-3p
- hsa-miR-616-3p
- hsa-miR-653-5p
- hsa-miR-655-3p
- hsa-miR-6866-3p
- hsa-miR-708-3p
- hsa-miR-711
- hsa-miR-760
- hsa-miR-892c-3p
